# SMSCTR

Organism: Homo sapiens
Source: Harmonizome dataset DepMap CRISPR Gene Dependency
Set type: cell line
Association: gene-cell line associations by sensitivity of cell line to gene knockdown
Measurement: relative cell proliferation

Embryonal Rhabdomyosarcoma cell line (Cancer Dependency Map)

Genes (921):
HEY1, BHMT2, URAD, SLC18B1, SRPX, TMEM9B, TAAR8, N4BP2L2, SLC6A12, ATOH8, MYOD1, REN, MYH11, SPZ1, FBXO33, SGK1, DNAAF2, AUNIP, ZIK1, TMEM14C, SHISA2, TMBIM4, SELENOS, TTC9, NIF3L1,
CTLA4, DCDC2B, RGS10, SLC20A2, SAMD3, CLDN5, RAVER1, HRAS, FLT3, SCN9A, MNS1, FBH1, TNNC1, DPP9, BHMT, SMAD1, AP3S2, MTURN, TMEM169, N4BP2L1, PITX3, CLHC1, PROS1, VPS9D1, PRDX6,
IL17RA, BCL2L13, PATZ1, FETUB, RHBDL1, SH2B1, EHD4, TCF21, ZFYVE26, CDKN2AIP, GLRA1, ATG4A, NF2, SLC18A1, CPZ, YPEL4, GPR15, ZDHHC2, PNPO, ODF4, ARL13A, SLC2A12, VPS37B, SOBP, FBXL16,
SRSF5, CUTA, MRGPRX4, ACSL1, RGMA, ARSB, MCEE, SAAL1, KISS1R, GID4, TXNDC11, CIBAR2, CREB5, CD200R1, DHRS4, ATP5IF1, ANHX, KCNJ13, PCMTD2, WFIKKN1, IRS1, TNFRSF13B, HELT, KLK8, P2RX3,
TMEM39B, DECR1, SLC35F2, LANCL1, NDP, CSNK2A2, MAIP1, OTUD6B, ARHGEF28, URGCP, DCLK1, EBF3, ICOS, SPACA9, SLC35A5, ADORA2B, SACS, SHC2, RXFP2, SDF2, PCED1B, MOB3C, TRPM5, SAFB2, BCAS3,
PKP3, TMEM44, OR9Q2, C1QTNF9, CACNG4, OXLD1, NECAP1, LMNTD2, RAD18, TENT4B, PLEKHG7, PGAM5, SYTL1, TMC7, A1CF, ZXDC, LATS1, HPS6, LRRC75A, B4GALT5, NIPSNAP1, FZD9, PARK7, ALKBH5, FBXO36,
C11orf91, POMK, ALKBH3, GCM2, GAS1, CAST, ZBTB45, IQCC, MRGPRX1, C4orf51, PUM2, CFAP410, FABP7, THBD, UQCC4, PGLYRP4, ZNF324B, ATXN7L1, CIPC, PLD6, IDH1, KIAA1328, ADGRG4, LSMEM1, PTGES2,
DRG2, SCNN1B, CYP2E1, HDLBP, TRMT2A, ZNF324, TLR3, FAM114A2, SSX3, RBM23, PYCR1, SLC7A3, GDPD2, VIL1, AKAP1, SLC47A2, PXMP2, MS4A15, CCDC85B, ETV5, SFRP2, NAA80, CCDC15, ENTR1, GPR18,
ASCL5, ASAP3, CIDEB, GLT8D1, FLT1, TMT1B, TTLL9, GPR135, SIX2, MAP2K2, BPIFB1, ARHGEF16, DSG1, EXO5, DYNLT1, SLC71A2, PAQR3, CCNJL, FAM20C, PCDHGA10, CITED1, ACR, CGRRF1, A2M, ACADL,
QDPR, PPP1R27, C3orf70, OR5D14, JUND, SPATS1, C3orf62, PARP1, FKBP3, HDHD5, SLC25A37, TUSC2, TMEM67, AMER2, CNPY2, LCA5L, INKA1, CREG1, SDC2, P3H1, DUSP18, SERPINE2, MYO18A, LRRC45, SERHL2,
PLAGL2, CLDN2, MFSD11, BCDIN3D, MGST2, RAI1, HOMEZ, RGN, UGCG, NOCT, SLC25A22, CZIB, DIP2C, RHEX, RAB22A, CLEC18A, STX19, FAM124B, IFFO1, DPH7, ADI1, RFXAP, NOMO2, MVB12A, USP31,
SPMIP3, FMO4, NEK1, RAF1, HTRA1, GUCY1A1, AP1G2, TMEM121B, CEP85L, RRAD, G2E3, DGCR6, FAM131C, HOXC11, SRRD, NXPE3, LIMD2, LURAP1, LRRC46, DNAAF4, OR9G1, OSCP1, RPS6KA1, KCNAB2, MTFR1L,
CYP27B1, CFHR1, ZSCAN25, TFAP2A, DNTT, DTNB, OR5T2, DNAJC12, ZBED4, POLL, NOMO1, SELENOO, ZNF561, CUL9, HGD, STK32C, FAM53A, TAP1, PRDX5, DCUN1D5, CAMK2B, CENPV, CRACR2B, NUSAP1, HPCA,
FOXE3, CAMKK2, GALNT2, EXTL1, DCD, ACVR2A, CDK2AP1, ENDOD1, DRG1, EYA3, LUZP1, MAP3K6, ZNF585B, SLC43A3, SIX4, BAIAP2, CNIH1, SACK1G, SEMA4B, MROH6, CDK5R2, CCNT1, MCU, SDC4, PFN2,
ATP2B1, CNTLN, EPYC, DDI2, ARL8A, VWA1, CENPX, MRFAP1, FAM222B, DNAAF5, RAD23A, UBE2A, TPRG1L, EMC8, CYTH4, BFAR, MRFAP1L1, PTPRM, WFDC1, PBX1, BNIP3, AZIN1, EMD, NECAP2, PRMT7,
PAX2, LMOD2, TFDP2, EFCAB3, RAB15, TYW2, HSP90AB1, FOXRED2, ITPKA, CIRBP, RAD54L, SNX27, TNFSF9, PLCXD2, STRADA, IGFBPL1, ADGRG7, MPND, C8orf33, AKAP6, MAPK1, PYCR2, SLC37A3, SLX4IP, RPUSD2,
LCN6, MSRB1, FBXL6, REC8, CLCN6, ALDH16A1, GCH1, MBD3, FAM76A, THAP3, ITPK1, XKR7, FAM76B, TCEANC, KIAA1549L, CASP14, AZIN2, FBXO44, CDH15, KCNG3, TMEM240, P4HB, MARCHF7, CDK5RAP2, UVSSA,
KLF7, CEP162, ADAMTS4, CHD1L, ZNF200, NRBP2, CSHL1, SLC25A10, MIEN1, KCTD11, CASP7, ANKMY1, GFUS, SERINC3, MMP23B, GPR143, SRD5A3, SERPINE3, CASP9, RPS6KA3, CALML5, CARD6, AP3B1, FKBP4, CNTF,
KCNRG, IGFBP6, OR4F6, TTC17, CRYGC, ZFP91, IFT70B, TMEM52B, S100P, ALKBH7, RASL10A, NBEA, VRK3, FAM241B, PRODH2, NGLY1, ZMYM4, FKBP14, STX2, SLC4A1AP, PUS1, XKR8, LEMD3, RNF213, RNF128,
RHBDD3, ZNF174, RBL1, ZRANB1, IL4, TAC4, RSRC1, SFTPB, DHRS7B, SHFL, ASB6, GGCX, ZNF311, TFEB, IFRD2, USP16, PIGS, PROCA1, H2BC18, RPL41, PAIP1, IL9R, MSH6, DNAH2, PIAS2,
MAP3K5, HERPUD2, NTAN1, GNPTG, SLC22A14, TPD52L1, H2BC26, ZAR1L, PATE4, IGFN1, CHRDL2, SKI, ABCB11, SIT1, KDSR, H4C16, DNAH9, IL31RA, NKX1-2, TMEM17, FOXE1, SOCS4, EFHD2, MARCHF4, GDPD1,
PTOV1, ZNF891, RHOF, PANX1, CFAP184, LARP6, RBM15, VPS36, FOXK2, PIGY, CCDC124, SYT3, PBLD, TOR1AIP2, BAG1, ENSA, ALG5, SMPDL3A, ROPN1, PBX2, TIGD4, MUS81, IER3IP1, SLC16A9, SRSF4,
KCNMA1, NUDT15, SLC30A9, ZC3H12A, HEATR6, VCF2, RHBDF2, FBXO31, LBX1, ANXA6, CLRN2, COX7A2L, ANKRD1, ALLC, MZF1, ZNF543, CCDC144A, TMBIM1, OR8J3, ALS2, ZNF695, NFATC2IP, GPX8, FEZ2, TMEM233,
SLC25A4, FRS3, TCTA, SIRT4, MPZ, TRIM39, OR5D16, FAM110D, GIGYF1, HES3, TAS2R5, MPP4, NUPR1, KRTCAP2, REPS2, PRDX4, COL4A6, TMEM200A, MSANTD3, SBK1, HNRNPR, SMUG1, BRD3, UCP2, SLC27A3,
COG6, RELL2, JMY, ZNF132, UBXN2B, PNKD, TAF11, BAG3, GLIPR1L1, CPA4, CTXN1, RAC2, CDK15, KCNA7, ARMCX1, WDR90, SYNGR2, HNRNPDL, RHOT2, ZNF263, RERGL, CHURC1, PRDX2, ANGPT2, SNX12,
EPHA3, ZNF470, PCDHB1, UBE2Q1, RSAD1, SLC14A1, ICMT, OPALIN, MEDAG, CEACAM3, RPRD1A, KIF1A, GJA9, TMEM101, HSD17B1, CLDN7, FGF17, UBE2Z, NONO, UBB, PATL1, IGF1R, JKAMP, SRRM2, ITGA9,
APCS, TRIM61, LRRD1, GRXCR2, OR4D2, FOXD3, SMCR8, KLF14, HBQ1, C9orf152, F11, EPB42, PCDH18, OPRM1, POLR1D, TM9SF4, POLQ, PDF, PVRIG, TIGD6, RAB34, CDK10, CDC42SE1, TEDDM1, NRAP,
MTFR2, LCORL, KPNA2, RNASE8, VMA21, CDCP1, IER3, LRRC47, FAM89A, GPR15LG, ZEB2, NHLRC3, ABCA8, DOCK11, OR6C75, SLC44A1, TOMM70, CCDC178, AP1S3, BET1L, TTLL4, SLC35D1, MAP3K1, GLA, TTC21B,
RASL11A, ANK1, MUC17, OR10H4, SPOPL, AKAP10, KHK, MUC1, CLEC4M, MARF1, CLSTN3, MINAR1, AGO2, SEPTIN5, MASP2, SFT2D1, DPM2, ZZEF1, AMBRA1, KIAA0586, PNPLA5, PLEC, COA3, SERTM1, CLU,
SPINK13, PP2D1, CRYGB, ACBD3, GLRX3, TAF7L, RASA4, GLI4, AGO1, ATN1, BRCA1, DMD, FYRD1, KIF7, RBPMS, RIC8A, C9, DRGX, DEFB116, PGBD2, SCNM1, TMEM106A, TGIF2LX, SLC38A2, KDF1,
PON2, UNC119, FYTTD1, HTATIP2, ZFAND2B, CLEC6A, JOSD1, PIN4, RMI2, PEF1, POLH, TSLIG3B, CDKN1B, CARS2, KCNQ2, OR5AS1, PEPD, APOC1, TMEM97, PRKRIP1, USP20, GRID2, CALML6, PPP1R3E, CPA2,
KLHDC10, RAB40C, DPPA5, MLXIPL, NFYA, MMGT1, FBXO28, NAP1L1, SPO11, MAP3K20, BLOC1S4, MCAT, TMEM201, PCDHB11, DYNC2H1, F9, SERPINB6, CD34, DNAJB14, CCDC62, KDM5A, CD1D, CCHCR1, ASPNAT, GSTP1,
SCPEP1, HAP1, MPHOSPH6, MOGAT1, HINT2, SLC16A6, GATD1, DENND2A, MYLK2, DGCR6L, RNH1, CRY2, TRIM28, D2HGDH, SIX1, CIMIP2A, KIAA2013, LORICRIN, TRIM44, ZCCHC7, MIPEP, FAM53B, UBR2, CSH2, DHRS1,
UBAP2L, CLDN22, KATNIP, VPS4A, SACK1C, CCDC51, PCDHA2, RCC2, TMEM210, SNORC, STUB1, PPIP5K1, MIER3, HSPB9, NDUFAF2, FANCM, SLC16A1, SMARCD2, CTDSP1, TIMM8A, LAMTOR1, KRTAP20-2, CRIM1, RFPL4B, EIF4EBP1,
RHOB, DPH2, SCAMP4, KIFC2, ARHGAP31, BBLN, TOR4A, SAP30, ARL6IP5, SLC2A4RG, COMMD9, CLEC4D, CYB561, MTMR4, IRAK2, DOLPP1, EMC9, SLC27A5, SETX, WRNIP1, MC1R, CLK1, CARD16, BMF, KLHL21,
CDCA3, METRN, PARN, KLK4, ZNF133, TMEM115, GSTA1, SRA1, GNAT3, TK2, SMIM3, RAD51AP2, ZNF692, AKIRIN1, SPHK1, ALDH9A1, POLE4, THAP9, TPGS1, GABARAPL2, OR6C68, BMP1, AFAP1L1, RAB31, C16orf89,
ZSCAN16, TMEM220, UNC45A, SELENOH, LAMA2, DMGDH, APMAP, DGKQ, ARL6IP1, IFIT3, LDHAL6B, TUBA4A, ZNF780B, KIF13A, MZT2B, GRIPAP1, HOXB8, RNF17, FRY, CIP2A, ZNF367

Link: https://depmap.org/portal/cell_line/ACH-001196
